Organism: Homo sapiens
Source: miEAA, GO Annotations indirect mature

microRNAs (27):
- hsa-miR-100-5p
- hsa-miR-221-3p
- hsa-miR-26a-1-3p
- hsa-miR-26a-5p
- hsa-miR-26b-5p
- hsa-miR-329-5p
- hsa-miR-335-5p
- hsa-miR-340-5p
- hsa-miR-375-3p
- hsa-miR-377-5p
- hsa-miR-548ac
- hsa-miR-548ae-3p
- hsa-miR-548ah-3p
- hsa-miR-548aj-3p
- hsa-miR-548am-3p
- hsa-miR-548aq-3p
- hsa-miR-548bb-3p
- hsa-miR-548d-3p
- hsa-miR-548h-3p
- hsa-miR-548j-3p
- hsa-miR-548x-3p
- hsa-miR-548z
- hsa-miR-551b-5p
- hsa-miR-5582-3p
- hsa-miR-6086
- hsa-miR-655-5p
- hsa-miR-96-3p

microRNA set: positive regulation of phosphatidylcholine biosynthetic process (GO:2001247)
